# Charcot-Marie-Tooth disease axonal type 2O

Organism: Homo sapiens
Source: GenCC gene-disease validity submissions

Genes (1):
- DYNC1H1 (dynein cytoplasmic 1 heavy chain 1): strong (autosomal dominant, Labcorp Genetics (formerly Invitae)) PMID:20697106 PMID:21820100; supportive (autosomal dominant, Orphanet) PMID:20301462 PMID:21820100

Identifier: MONDO:0013644
